Organism: Homo sapiens
Source: Harmonizome dataset COMPARTMENTS Text-mining Protein Localization Evidence Scores
Set type: cellular component
Association: protein-cellular component associations from automated text-mining of biomedical literature
Measurement: association by text-mining

Genes (58):
DNAI1, DNAH5, DNAH9, DNAI2, DYNLT2, IGHV1-2, ODAD1, ODAD2, ODAD3, DGAT2L6, DNAH12, DNAH14, DNAAF19, DYNC1H1, DNAAF11, DAW1, SERPINE2, IFT46, DNAH11, DNAAF5, GSDME, MIA2, DYNC1I2, TTLL6, DYNLT1,
DNAAF1, CCDC39, MNS1, OSTC, PHF12, ZMYND10, PRICKLE1, PROP1, TXN, NME3, NME4, SPAG6, NUDC, DNAH8, DYNC2H1, NME2, PITX2, TTL, BRWD1, RPGR, CALM2, CALM3, CALM1, CA2, IL13,
SRRM1, MGAM, PLCH2, MYO7A, LDB3, PAFAH1B1, CSN3, DYNLL1

Gene list: outer dynein arm
Outer arm structure present on the outer doublet microtubules of ciliary and flagellar axonemes. Outer dynein arms contain 2-3 heavy chains, two or more intermediate chains and a cluster of 4-8 light chains. Inner and outer dynein arms have different functions in the generation of microtubule-based motility. (Gene Ontology, GO_0036157)
